ROFECOXIB
Homo sapiens, Probes & Drugs

Targets (13):
- ABCB11 (ATP binding cassette subfamily B member 11): biochemical pActivity 4.02
- ADORA3 (adenosine A3 receptor): biochemical pActivity 4.73
- ALDH1A1 (aldehyde dehydrogenase 1 family member A1): biochemical pActivity 5.55
- ELN (elastin): other
- GABRA1 (gamma-aminobutyric acid type A receptor subunit alpha1): biochemical pActivity 5.33
- HTR1A (5-hydroxytryptamine receptor 1A): cellular pActivity 4.46
- IMPA1 (inositol monophosphatase 1): biochemical pActivity 4.97
- MC4R (melanocortin 4 receptor): biochemical pActivity 4.62
- MT-CO2 (mitochondrially encoded cytochrome c oxidase II): biochemical pActivity 6.61
- PTGER2 (prostaglandin E receptor 2): biochemical pActivity 7.47
- PTGER3 (prostaglandin E receptor 3): biochemical pActivity 7.36
- PTGS1 (prostaglandin-endoperoxide synthase 1): biochemical pActivity 4.72; cellular pActivity 5.1
- PTGS2 (prostaglandin-endoperoxide synthase 2): inhibitor; biochemical pActivity 6.3; cellular pActivity 6.86; drug target
